# Muscle cells, Brain

Organism: Lumbricus terrestris
Source: singleCellBase
Tissue: Brain

Markers, PMID 32461609 (2):
TPM44, UNC-89

Papers: Genome and single-cell RNA-sequencing of the earthworm Eisenia andrei identifies cellular mechanisms underlying regeneration
